# Isolated congenital breast hypoplasia/aplasia

Organism: Homo sapiens
Source: Orphanet rare diseases and associated genes

A rare breast malformation characterized by congenital absence of breast and nipple (amastia), or nipple or mammary gland (athelia or amazia, respectively). It can be unilateral or bilateral and may occur as an isolated malformation or be associated with a syndrome or cluster of other anomalies.

Associated genes (1):
- PTPRF (protein tyrosine phosphatase receptor type F): disease-causing germline mutation(s) (loss of function), PMID:24781087

Identifier: ORPHA:180188
Parent terms: is a Rare genetic gynecological and obstetrical diseases; is a Deficient breast volume or number
